Organism: Homo sapiens
Source: Enrichr library ARCHS4 TFs Coexp
Set type: genes whose expression correlates most with the named gene across public RNA-seq samples
Resource: http://amp.pharm.mssm.edu/archs4

Genes (299):
AARSD1 ABHD14A ABITRAM AC006461.2 AC006483.5 AC008565.1 AC009014.3 AC026369.1 ACTL6B ADAM1A AF186192.5 AIRE AKAIN1 AMBN ANAPC13 ANKRD46 ANKRD62 ARRDC4 ARSF ARX ASF1A ATAT1 ATP6V1D ATXN2 BCAS2
BEX1 BEX4 BORCS7 BSCL2 BTF3L4 C18orf32 C1orf210 C3orf70 C6orf62 CACUL1 CAGE1 CALM2 CASP2 CCDC126 CCDC34 CCND2 CD200 CDC42P1 CDK8 CDKL3 CDRT15P14 CEP15 CFAP20 CFL1P1 CHGB
CNOT7 CNTN4 COPS4 COPS8 COQ5 CORO7-PAM16 CPHL1P CPNE3 CPNE8 CRYBA2 CRYZ CSNK1A1 CTC-325H20.7 CWC25 CYSTM1 DAAM1 DCTN6 DDX5 DEDD DPRXP3 DPYSL2 DYNLT1 DZIP3 EDN3 EEF1AKMT3
EGR1 EIF1 EIF4ENIF1 ELAVL4 ENPP1 ENPP2 ERG28 ERO1B ERV3-1 ETNK1 FAAH2 FAM171B FAM76A FAM86EP FBXL5 FGF14 FPGT FXYD6 G6PC2 GABARAPL2 GALNT18 GCG GDAP1 GET1 GFRA2
GLS GNAI3 GPR119 GPR12 GRIA4 GS1-124K5.2 GSTA4 GTF2F2P1 GUSBP1 HMGCLL1 HSD11B1L HSPBAP1 IGFALS IL17F IL7 ING3 KIFAP3 LAMTOR3 LCOR LIN7B LIN7C LIPT1 LRRC55 LRRD1 LRRTM2
LRRTM4 MAGIX MAP1B MAPK1IP1L MBTPS2 MEAF6 MEIKIN MID2 MIDEAS MLLT11 MOB1B MOB3B MORN4 MPC2 MPPED2 MRPL42 MRPL42P4 MTMR7 NANP NAPG NBR2 NDUFA5 NECAP1 NEUROD1 NFE2L3P1
NHSL1 NIM1K NKAIN1 NKAIN4 NKX2-2 NLGN4Y NOL4 NPRL2 OR10V3P ORC3 OTOGL OTUD6A PAFAH1B2 PAIP2 PARP2 PCDH19 PCDHB15 PCDHB16 PCMT1 PCSK2 PEMT PGAP1 PHAX PJA2 POGLUT1
POLK POLR3GL POU6F1 PROKR2 PSMA6 PSPHP1 PTEN PTGES3L PTS PYURF RAB3B RBM5 RFK RIMBP2 RIN2 RLIMP2 RNASEK RO60 RP1-102G20.2 RP1-138B7.4 RP11-1084J3.3 RP11-113C12.4 RP11-141C7.2 RP11-154P18.2 RP11-208G20.2
RP11-275F13.3 RP11-2J18.1 RP11-366M4.11 RP11-38C17.1 RP11-392A14.9 RP11-401E5.2 RP11-438P9.1 RP11-439M15.1 RP11-455G16.1 RP11-465B22.3 RP11-478C6.6 RP11-515E23.1 RP11-536P16.2 RP11-539G18.1 RP11-687F6.4 RP11-759F5.1 RP11-777B9.1 RP11-805L22.2 RP11-90H3.1 RP11-91P24.3 RP11-98J23.2 RP13-580B18.1 RP4-669P10.19 RPL17P50 RPL39P36
RPS15A RSPRY1 SARS1 SCG2 SCG3 SCG5 SCGN SCOC SEC11C SEC22B SEC61A2 SEPHS1P4 SETMAR SIAH3 SLC16A12 SLC22A14 SLC30A8 SMDT1 SMIM2 SNRPN SPATA6L SPDYE8 SRGAP2B SRP9 SRSF6
SSBP2 SSR4 ST18 ST7 STMN1 STRN3 SVIP TADA2A THAP12P9 THAP5 THAP6 THBS3 THEM4 TLCD4-RWDD3 TM4SF4 TMEM14A TMEM170A TMEM39B TMEM60 TPT1P14 TSC22D1 TSPYL1 TTC5 TUBA1A UBE2N
UFSP2 UNGP1 VBP1 VWC2 WDR17 WSB1 YWHAQ ZDHHC2 ZDHHC8BP ZFP3 ZNF10 ZNF112 ZNF208 ZNF22 ZNF287 ZNF404 ZNF420 ZNF451 ZNF529 ZNF626 ZNF670 ZNF714 ZNF969P ZSCAN12

Gene set: ZNF34 human tf ARCHS4 coexpression
